# retinitis pigmentosa 51

Organism: Homo sapiens
Source: GenCC gene-disease validity submissions

Genes (1):
- TTC8 (tetratricopeptide repeat domain 8): strong (autosomal recessive, Labcorp Genetics (formerly Invitae)) PMID:20451172 PMID:25097241; definitive (autosomal recessive, G2P) PMID:20451172 PMID:25776555; moderate (autosomal recessive, LiferaOmics) PMID:20451172 PMID:25999674

Identifier: MONDO:0013274
